Kinome_1120
Homo sapiens, DSigDB

Evidence: kinase inhibitor profiling, Roche panel

Targets (2):
- PRKX (protein kinase cAMP-dependent X-linked catalytic subunit): Ki 6.30957 nM
- CDC7 (cell division cycle 7): Ki 1.25893 nM
